lactoylglutathione lyase activity
Rattus norvegicus, Gene Ontology annotations

Catalysis of the reaction: (R)-S-lactoylglutathione = glutathione + methylglyoxal.

Identifier: GO:0004462
Parent terms: is a carbon-sulfur lyase activity
Aspect: molecular function
Evidence codes: IDA direct assay; IEA electronic annotation; ISO sequence orthology; ISS sequence or structural similarity

Genes annotated directly (1):
- Glo1 (glyoxalase 1): enables, IDA PMID:10712823; IDA PMID:8719777; IDA PMID:8903102; IEA; 2 more
